# CENPA (centromere protein A)

Organism: Homo sapiens
Source: ChEA3 tissue library, innate immunity
Content: genes co-expressed with the factor in samples of this tissue

Co-expressed genes (300):
CDCA2 KIF2C PRC1 CEP55 SHCBP1 AURKA NUF2 ANLN TPX2 TOP2A ASPM KIF11 KIF14 UBE2C HMMR NCAPG NCAPG2 DEPDC1 KPNA2 FOXM1 DLGAP5 MKI67 PLK1 CDC25A CIP2A
PBK TTK SKA3 TICRR GINS1 KNL1 ATAD2 BUB1 NUSAP1 CCNB1 CDCA8 KIF4A CENPF BUB1B STIL GTSE1 PRR11 SGO2 CSE1L ARHGAP11A RUMY3 RAD54L POLQ CDC6 HJURP
GMNN MTFR2 PARPBP RFWD3 SIGLEC29P PRAC2 KIF15 CDK1 RRM1 MELK MCM4 KIFC1 NEK2 DTL SF3B3 SIGLEC28P RP11-551L14.8 CDKN2C NCAPD2 PLK4 TRDC SPAG5 CYB5B CCDC68 FANCI
BRCA1 MYBL2 ORC1 TMPO INCENP WNT10B SNX18P7 ONECUT2 IFITM5 TIMELESS ERLEC1P1 RP11-599J14.2 TRDJ3 MND1 CENPN MAD2L1 NUP205 RUMY4 BIRC5 E2F8 ACRV1 ESPL1 CENPE UBE2T TRDJ2
TFDP1 TRDJ4 MCM10 CDC25C RACGAP1 RP11-381E24.1 RPL12P10 BORA AC005682.6 KIF18A BLM ZWINT MNX1 CKAP2L DNA2 UTP20 MCM6 ERCC6L SLFN13 CCNB2 RP11-325P15.1 SRPK1 TUBA1B KIF20B NOP56
RP11-22B23.2 FANCB RP11-38J22.2 CKAP2 HSP90AB1 RUMY2 SMC2 AURKB MCM7 CHAF1A TCL1B KIF18B MCM8 NKD2 EXO1 DMRTA1 CCT3 SPDL1 DSCC1 FEN1 PRPF19 CIT TUBB DLX1 SKA1
NCAPD3 DUSP5P1 LCT HOXB4 RP11-326C3.4 BRIX1 SKP2 CDCA3 DDN GAS2 GLT1D1 CKS2 UTP4 CCT5 GCSHP5 RP11-551L14.7 WDHD1 KNTC1 RP11-415I12.2 HEATR1 SIX4 PUS7 ESCO2 CCT2 TUBA8
PRKDC VARS1 CDT1 RAN PA2G4 GTSF1 RP11-540B6.3 SIX1 CENPO GMPS PSMD7 ANAPC1 NLRP6 BAZ1B C12orf75 BRI3BP TCL1A RPL6 PAICS MTA2 NOL11 MTBP NUP153 ADAMTS18 RFC3
FANCA ILF2 ZNF367 UHRF1 ZBED1P1 CKS1B FAM111B NUP155 HROB TIGD4 SPDYE12 LRRC59 CCNA2 SMC4 POLE NDC1 CS NEK2P4 TBX20 PGAM5 NUP160 KAZALD1 DDIAS MDC1 SNX25P1
AC006130.4 KNSTRN PPP1CC KARS1 RAD54B RP11-520B13.8 BNIP3P11 VRK1 LBR TBCE FTSJ3 NOM1 CDCA5 CH507-236L23.2 CH507-338C24.2 PDCD11 KIF23 GNG13 HSPD1 NELFCD RAD51AP1 C5orf34 DKC1 GOLGA8UP XRCC6
PDLIM1 HPDL ZNF705EP BAG2 XPO5 POLR3B RP11-411B10.8 DCAF12 MCM3 MBTPS1 DNAJC12 ECT2 RPL4 AC108463.2 RP11-420C9.1 TACC3 KMT5A GINS2 RAD51 C1QBP VN1R42P KIF22 METAP1D NAT10 WDR62
KIF20A WDR75 LRPPRC BAIAP2L1 NDC80 UCK2 RP11-703I16.3 NOLC1 SLC10A5 KHSRPP1 TMPOP2 FAM220CP SMARCD1 RPL7 CCNE1 TCP1 URB2 CENPU NUP37 RINT1 ZNRF2P2 TRAP1 HAT1 TSSK5P IGLJ1
